Set: Interleukin-17 signaling
Species: Homo sapiens
Database: Harmonizome dataset Reactome Pathways 2024
Link: https://reactome.org/PathwayBrowser/#/R-HSA-448424
Set type: pathway
Association: protein-pathway associations from curated pathways
Measurement: association by literature curation

Genes (71):
- CUL1 (cullin 1)
- IKBKB (inhibitor of nuclear factor kappa B kinase subunit beta)
- NFKB1 (nuclear factor kappa B subunit 1)
- MAP3K8 (mitogen-activated protein kinase kinase kinase 8)
- TNIP2 (TNFAIP3 interacting protein 2)
- MAPK14 (mitogen-activated protein kinase 14)
- MAP3K7 (mitogen-activated protein kinase kinase kinase 7)
- DUSP4 (dual specificity phosphatase 4)
- IKBKG (inhibitor of nuclear factor kappa B kinase regulatory subunit gamma)
- MAPK7 (mitogen-activated protein kinase 7)
- PPP2CA (protein phosphatase 2 catalytic subunit alpha)
- FBXW11 (F-box and WD repeat domain containing 11)
- UBA52 (ubiquitin A-52 residue ribosomal protein fusion product 1)
- MAPK3 (mitogen-activated protein kinase 3)
- IL17RA (interleukin 17 receptor A)
- IL17RB (interleukin 17 receptor B)
- RPS6KA2 (ribosomal protein S6 kinase A2)
- UBC (ubiquitin C)
- IRAK1 (interleukin 1 receptor associated kinase 1)
- MAP2K7 (mitogen-activated protein kinase kinase 7)
- MAP2K1 (mitogen-activated protein kinase kinase 1)
- IRAK2 (interleukin 1 receptor associated kinase 2)
- CHUK (component of inhibitor of nuclear factor kappa B kinase complex)
- MAP2K3 (mitogen-activated protein kinase kinase 3)
- IL17F (interleukin 17F)
- ELK1 (ETS transcription factor ELK1)
- RIPK2 (receptor interacting serine/threonine kinase 2)
- NOD2 (nucleotide binding oligomerization domain containing 2)
- MAPKAPK2 (MAPK activated protein kinase 2)
- JUN (Jun proto-oncogene, AP-1 transcription factor subunit)
- CREB1 (cAMP responsive element binding protein 1)
- PPP2R5D (protein phosphatase 2 regulatory subunit B'delta)
- ATF1 (activating transcription factor 1)
- PPP2R1B (protein phosphatase 2 scaffold subunit Abeta)
- IL17RE (interleukin 17 receptor E)
- IL17C (interleukin 17C)
- MAPK11 (mitogen-activated protein kinase 11)
- MEF2C (myocyte enhancer factor 2C)
- ATF2 (activating transcription factor 2)
- TAB1 (TGF-beta activated kinase 1 (MAP3K7) binding protein 1)
- RPS27A (ribosomal protein S27a)
- DUSP7 (dual specificity phosphatase 7)
- PPP2CB (protein phosphatase 2 catalytic subunit beta)
- VRK3 (VRK serine/threonine kinase 3)
- MAP2K6 (mitogen-activated protein kinase kinase 6)
- UBE2V1 (ubiquitin conjugating enzyme E2 V1)
- MAPK8 (mitogen-activated protein kinase 8)
- MAPKAPK3 (MAPK activated protein kinase 3)
- MEF2A (myocyte enhancer factor 2A)
- MAPK1 (mitogen-activated protein kinase 1)
- UBE2N (ubiquitin conjugating enzyme E2 N)
- FOS (Fos proto-oncogene, AP-1 transcription factor subunit)
- RPS6KA3 (ribosomal protein S6 kinase A3)
- UBB (ubiquitin B)
- TAB3 (TGF-beta activated kinase 1 (MAP3K7) binding protein 3)
- TRAF6 (TNF receptor associated factor 6)
- MAPK10 (mitogen-activated protein kinase 10)
- NOD1 (nucleotide binding oligomerization domain containing 1)
- SKP1 (S-phase kinase associated protein 1)
- DUSP6 (dual specificity phosphatase 6)
- IL25 (interleukin 25)
- BTRC (beta-transducin repeat containing E3 ubiquitin protein ligase)
- RPS6KA1 (ribosomal protein S6 kinase A1)
- PPP2R1A (protein phosphatase 2 scaffold subunit Aalpha)
- IL17RC (interleukin 17 receptor C)
- DUSP3 (dual specificity phosphatase 3)
- RPS6KA5 (ribosomal protein S6 kinase A5)
- TAB2 (TGF-beta activated kinase 1 (MAP3K7) binding protein 2)
- IL17A (interleukin 17A)
- MAP2K4 (mitogen-activated protein kinase kinase 4)
- MAPK9 (mitogen-activated protein kinase 9)
